Organism: Rattus norvegicus
Source: miEAA, GO Annotations indirect mature

microRNAs (5):
rno-miR-200a-5p rno-miR-200b-5p rno-miR-200c-5p rno-miR-290 rno-miR-338-3p

microRNA set: regulation of type B pancreatic cell proliferation (GO:0061469)
